Compound: ENTINOSTAT
Species: Homo sapiens
Database: Probes & Drugs

Targets (15):
- CYP3A4 (cytochrome P450 family 3 subfamily A member 4): biochemical pActivity 6.14
- F3 (coagulation factor III, tissue factor): cellular pActivity 5.11
- HDAC1 (histone deacetylase 1): inhibitor; biochemical pActivity 7.2; cellular pActivity 6.29
- HDAC10 (histone deacetylase 10): biochemical pActivity 5.23; cellular pActivity 5.5
- HDAC11 (histone deacetylase 11): inhibitor; biochemical pActivity 5.44; cellular pActivity 5.58; drug target
- HDAC2 (histone deacetylase 2): inhibitor; biochemical pActivity 6.56; cellular pActivity 6.38
- HDAC3 (histone deacetylase 3): inhibitor; biochemical pActivity 6.04; cellular pActivity 6.26
- HDAC4 (histone deacetylase 4): inhibitor; biochemical pActivity 5.44; cellular pActivity 5.58; drug target
- HDAC5 (histone deacetylase 5): inhibitor; biochemical pActivity 5.44; cellular pActivity 5.58; drug target
- HDAC6 (histone deacetylase 6): biochemical pActivity 5.22; cellular pActivity 5.13
- HDAC7 (histone deacetylase 7): inhibitor; biochemical pActivity 5.44; cellular pActivity 5.58; drug target
- HDAC8 (histone deacetylase 8): biochemical pActivity 5.0; cellular pActivity 4.88
- HDAC9 (histone deacetylase 9): inhibitor; biochemical pActivity 6.3
- KDM1A (lysine demethylase 1A): biochemical pActivity 6.48
- NCOR2 (nuclear receptor corepressor 2): biochemical pActivity 6.81; cellular pActivity 6.51
